# Egfr

Organism: Mus musculus
Source: miEAA, NPInter mature

microRNAs (6):
- mmu-miR-133c
- mmu-miR-3474
- mmu-miR-744-3p
- mmu-miR-133b-3p
- mmu-miR-1902
- mmu-miR-133a-3p
